Gene list: HP_AMYLOID_DEPOSITION
Species: Homo sapiens
Database: MSigDB 2026.2.Hs, Human Phenotype Ontology
Description: Amyloid deposition. Pathologic deposits of specific fibrillar protein aggregates with distinct microscopic properties, particularly affinity for the dye Congo red with typical birefringence. [https://orcid.org/0000-0002-0736-9199, PMID:21039326]
Exact source: HP:0011034

Members (50):
COL7A1, APP, TET2, GSN, APOE, TNFRSF1A, ITM2B, POLA1, TTR, MST1, NLRP1, CST3, ASXL1, CCND1, HLA-B, IL10, IL12A-AS1, UBAC2, SAA1, FGA, CCR1, IL12A, MEFV, TLR4, PRNP,
IFNGR1, RET, KLRC4, TACSTD2, ERAP1, KIT, LYZ, TCF4, C4A, SRSF2, GPR35, SLC7A7, IL23R, NLRP3, SEMA4D, OSMR, STAT4, APOA1, HGD, B2M, MMP1, LIG4, FAS, IL31RA, PSEN2
